Disease: CHIME syndrome
Species: Saccharomyces cerevisiae S288C
Database: Alliance of Genome Resources disease annotations
Description: A syndrome characterized by colobomas, congenital heart defects, migratory ichthyosiform dermatosis, intellectual disability, and ear anomalies that has material basis in homozygous or compound heterozygous mutation in the PIGL gene on chromosome 17p11.2.
Identifier: DOID:0112152
Synonyms: CHIME; coloboma, congenital heart disease, ichthyosiform dermatosis, impaired intellectual development, and ear anomalies syndrome; coloboma, congenital heart disease, ichthyosiform dermatosis, intellectual disability, and ear anomalies (CHIME) syndrome; coloboma-congenital heart disease-ichthyosiform dermatosis-intellectual disability-ear anomalies syndrome; coloboma, congenital heart disease, ichthyosiform dermatosis, mental retardation, and ear anomalies syndrome; congenital disorder of glycosylation due to PIGL deficiency
Parent terms: is a autosomal recessive disease; is a intellectual disability; is a coloboma; is a congenital heart disease; is a ichthyosis; is a Neurocutaneous Syndromes; is a Conductive Hearing Loss
Evidence codes: IEA electronic annotation

Associated genes (1):
- GPI12 (N-acetylglucosaminylphosphatidylinositol deacetylase): implicated via orthology, IEA based on PIGL (Hsa)
